Organism: Homo sapiens
Source: DisGeNET, all sources
Class: Neoplastic Process

Score below 0.1, mostly text-mined (23):
- PTGS2 (prostaglandin-endoperoxide synthase 2)
- SLIT2 (slit guidance ligand 2)
- APC (APC regulator of Wnt signaling pathway)
- APOBEC1 (apolipoprotein B mRNA editing enzyme catalytic subunit 1)
- CTNNB1 (catenin beta 1)
- EFNA1 (ephrin A1)
- ERBB4 (erb-b2 receptor tyrosine kinase 4)
- GABPA (GA binding protein transcription factor subunit alpha)
- IFNG (interferon gamma)
- IGF2R (insulin like growth factor 2 receptor)
- ITGAM (integrin subunit alpha M)
- MT-CO2 (mitochondrially encoded cytochrome c oxidase II)
- MYC (MYC proto-oncogene, bHLH transcription factor)
- NFE2L2 (NFE2 like bZIP transcription factor 2)
- PRKN (parkin RBR E3 ubiquitin protein ligase)
- SMARCA1 (SNF2 related chromatin remodeling ATPase 1)
- LEPQTL1 (Leptin, serum levels of)
- LGR5 (leucine rich repeat containing G protein-coupled receptor 5)
- ATG5 (autophagy related 5)
- GDF15 (growth differentiation factor 15)
- VANGL1 (VANGL planar cell polarity protein 1)
- SPATA13 (spermatogenesis associated 13)
- MTCO2P12 (MT-CO2 pseudogene 12)

Disease: Intestinal adenoma
UMLS: C1142339
